endonucleolytic cleavage to generate mature 5'-end of SSU-rRNA from (SSU-rRNA, 5.8S rRNA, LSU-rRNA)
Drosophila melanogaster, Gene Ontology annotations

Endonucleolytic cleavage between the 5'-External Transcribed Spacer (5'-ETS) and the 5' end of the SSU-rRNA of a tricistronic rRNA transcript that contains the Small Subunit (SSU) rRNA, the 5.8S rRNA, and the Large Subunit (LSU) rRNA in that order from 5' to 3' along the primary transcript, to produce the mature end of the SSU-rRNA.

Identifier: GO:0000472
Parent terms: is a endonucleolytic cleavage of tricistronic rRNA transcript (SSU-rRNA, 5.8S rRNA, LSU-rRNA); is a rRNA 5'-end processing; part of maturation of SSU-rRNA from tricistronic rRNA transcript (SSU-rRNA, 5.8S rRNA, LSU-rRNA)
Aspect: biological process
Evidence codes: IBA biological aspect of ancestor

Genes annotated directly: involved in, IBA (10):
Bka CG10993 CG11123 CG1671 CG2875 CG32706 CG32708 CG40813 CG41562 CG6999
